GO term: digestive tract morphogenesis
Species: Drosophila melanogaster
Database: Gene Ontology annotations
Description: The process in which the anatomical structures of the digestive tract are generated and organized. The digestive tract is the anatomical structure through which food passes and is processed.
Identifier: GO:0048546
Synonyms: alimentary canal morphogenesis; digestive tube morphogenesis; gastrointestinal tract morphogenesis
Parent terms: is a tube morphogenesis; part of digestive tract development
Child terms with annotated genes: foregut morphogenesis (9); hindgut morphogenesis (56); embryonic digestive tract morphogenesis (5); ectodermal digestive tract morphogenesis (7); post-embryonic digestive tract morphogenesis (3); endodermal digestive tract morphogenesis (2)
Aspect: biological process
Evidence codes: IMP mutant phenotype

Genes annotated directly (5):
- Egfr (Epidermal growth factor receptor): involved in, IMP PMID:21176204
- Lam (Lamin): involved in, IMP PMID:15996653
- Notum (notum): involved in, IMP PMID:31194729
- wg (wingless): involved in, IMP PMID:31194729
- pan (pangolin): involved in, IMP PMID:31194729

Further genes annotated to more specific terms (66):
S, zip, odd, hop, kkv, puc, vkg, barr, byn, put, Stat92E, dpp, ac, sob, mew, bowl, trh, l(1)sc, kug, ecd, hh, drm, D, Dad, Gp93,
cad, N, LanB2, SPARC, Col4a1, fkh, twi, shn, Rac1, tin, lin, crn, rib, cv-c, gbb, Inx2, sna, ase, bsk, upd1, tnc, pnt, Rho1, pbl, Pvf1,
spi, crb, pim, Kr, rho, Smurf, raw, Fmr1, thr, ct, lin-28, EcR, fand, svp, Pvr, dome
